Disease: congenital stationary night blindness autosomal dominant 1
Species: Mus musculus
Database: Alliance of Genome Resources disease annotations
Description: A congenital stationary night blindness characterized by autosomal dominant inheritance that has material basis in mutations in the RHO gene on chromosome 3q22.1.
Identifier: DOID:0110862
Synonyms: CSNBAD1; rhodopsin-related congenital stationary night blindness
Parent terms: is a congenital stationary night blindness; is a autosomal dominant disease
Evidence codes: IEA electronic annotation; TAS traceable author statement

Associated genes (1):
- Rho (rhodopsin): implicated, TAS (Tg(Rho*G90D*A337V)202Sie) PMID:11466416 | implicated via orthology, IEA based on RHO (Hsa)
